PTF1A (pancreas associated transcription factor 1a)
Homo sapiens, ChEA3 tissue library, ovary

Content: genes co-expressed with the factor in samples of this tissue

Co-expressed genes (300):
SUCNR1, IGHV1-12, VENTXP3, FOXB1, KB-1410C5.1, TMEM278, CELF3, ASIC4, UQCRHP1, CALY, TMEM31, CCR12P, UCN3, RP11-481K16.2, RP11-399K21.5, OR7E126P, RP11-1042B17.1, AC114755.3, SBK3, CALCA, HNRNPA1P58, KLK12, AC010240.3, OR6L2P, KLRC3,
AC104297.1, MUC20P1, FEV, ATP2C2, CRYBA2, C2CD4B, RP1-203C2.2, GPR142, BSN, TEX13C, OR52Y1P, AGFG2, MUC13, SERPINA9, ASCL1, RPUSD1, SIGLEC17P, KRT8P30, GOLGA8T, KRT40, BCRP1, SLC22A17, STX7, KRTAP2-4, OR2A25,
ATP7A, CNGB1, CDON, ATP6V0CP3, FBXO31, RP11-67H24.1, MEAK7, OR7E91P, OR51F3P, CDH17, RP11-313I2.13, LY6G5C, RP11-583F24.6, RBMXP2, DDX53, INSM1, FGFR3P5, IHH, RPL29P32, RP11-274M17.2, ZNF219, CCDC144NL, HERC2P5, AC243687.1, NAT14,
RP11-223J15.2, AP3M2, FBXL20, HERC2P8, RP11-368M16.5, OR7E157P, KCNH6, RP11-312B18.1, MRPL43, ZSWIM8, EMC9, C1QL2, C2CD4A, RP11-160N1.8, EXO5, SGSM1, ARL6IP4, SLC25A15P5, OR4T1P, RP11-95P9.1, MTNR1B, ADRB1, STX1A, PBLD, ZDHHC14,
PLA2G4F, CPLX2, MRGPRG, RP11-322L17.1, OCIAD1, CTD-2571E19.3, SCGN, TXNDC2, TMEM210, NDUFB2P1, RP11-532F6.2, SIGLEC20P, NKX1-2, SLC25A24P2, IGHV3-79, SLC35D3, FAM27D1, RP11-722G7.1, NCKAP5L, CFAP100, EEIG1, HAUS4P1, NRXN1, BCAR1P2, SNAP25,
TEKT5, PTCHD3P3, SBK2, RIMBP2, VIL1, JAKMIP3, WNT9B, MRGPRE, AC087499.7, HSPD1P14, MTND2P23, OR7E25P, GRIN2D, NTAN1P3, SPTBN5, XKR7, C14orf93, HTR5A, ADSS1, HECA, RPL26P31, CAPN8, GOLGA8IP, CICP24, KIF3B,
IRX6, NR0B1, OR51E2, PRPH2, GET1, RPL34P17, GRP, UBL5P3, CD180, CEACAM5, HMX2, BCRP3, ZNF865, RP13-210D15.1, CHGA, CBFA2T2, STK16, GOLGA5P1, RP11-672L10.5, H2BC1, RAD54B, ZNF45, VDAC2P4, AP000641.1, BCAR1P1,
RP11-561N12.5, PYDC2, CAMK2D, TPI1P3, SNX29P1, LRRC74B, RBL2, SAPCD2P4, CTD-2134P3.2, IGHV3OR15-7, OR7E15P, BACC1, RP11-111F5.1, B3GNT6, TREML2, TUBB8P5, SLC9A7P1, OGA, RP11-589F5.4, RP4-785G19.2, OR7E5P, LHFPL4, B4GALNT2, HPN, FBXO21,
PTPRN2, NSUN5P2, GUCY2EP, HNF1A, ABCB6, PIP4P1, CCNB1IP1, GAR1, NAPRT, DRD4, EEPD1, YWHAEP1, H2AC1, RP1-99E18.2, RP11-126O22.6, HSPA2, NEDD9, ZFP1, RP11-723C11.2, PROKR2, RP11-366M4.19, LEFTY1, SERPINB10, CFAP99, HNF4G,
RP11-34H11.3, AC131097.4, GSTT1, MYO7B, RP11-384L8.2, SUN1, CTD-2314B22.2, LRP5L, ASS1P9, RP11-54C4.2, UNC93B1, MAP3K15, DXO, RP3-403A15.5, RPSAP38, CTD-2193P3.1, EGLN3, GOLGA8J, DEPTOR, AC018880.1, SRSF1P1, KBTBD11-OT1, GORASP2, LRIG3, RP11-404P21.9,
ASIC2, FGF3, DNAJC6, IGHV1-68, AC005281.1, FTH1P14, PICK1, SHOX2, RP11-467P22.5, PCSK1N, MTND4P30, CIB2, LDLRAD1, HOXB7, RP11-191H23.1, EGLN1P1, SPATA19, PHKBP1, USP12, ARHGEF40, ABO, GJD3, KRT36, RP11-746M1.8, UNC5CL,
RP11-126O22.1, ENTPD8, PAAF1, FAM47C, GPR6, RP11-321E2.13, TUBB8P8, NECTIN4, RP11-498M14.2, LYPD6B, SEMA6A, EPB41, ANXA13, CH17-223I5.1, SLC13A3, IGF2BP1, ACTRT1, RP11-126O22.5, IGKV2OR2-2, ZFYVE27, RP11-174O3.4, YEATS2, BHLHE23, CITED4, MTCL3
